# abnormal histone H3-K9 acetylation during vegetative growth

Organism: Schizosaccharomyces pombe
Source: PomBase single-locus phenotype annotations

A cellular process phenotype observed in the vegetative growth phase of the life cycle in which acetylation of lysine at position 9 of histone H3 is abnormal.

Genes whose perturbation gives this phenotype (1):
- cbf11 (DNA-binding transcription factor, CBF1/Su(H)/LAG-1 family Cbf11): cbf11delta (deletion, Chromatin immunoprecipitation experiment) PMID:37288768

Further genes annotated to more specific terms (7):
alp13, cay1, dbl2, ell1, elp3, gcn5, set1

Identifier: FYPO:0000891
Synonyms: abnormal histone H3K9 acetylation during vegetative growth
Parent terms: is a abnormal histone H3 acetylation during vegetative growth
Child terms with annotated genes: decreased histone H3-K9 acetylation during vegetative growth (7)
